Organism: Homo sapiens
Source: ChEA3 tissue library, urinary
Content: genes co-expressed with the factor in samples of this tissue

Co-expressed genes (300):
AGO3, ZBTB25, CHST12, ZNF382, ZNF445, ZNF766, LRIG2, ZNF70, GABPB2, ZBTB8A, SCAND2P, RPP14, PCBD2, MTPAP, MDM4, ZNF713, BCAS4, TRAPPC2, NRDE2, TLCD2, ZNF383, TRIM73, NOL9, SPRYD4, DZANK1,
MPV17L, TCEANC, EXOSC6, ZNF891, CA5A, RP11-1016B18.1, PLA2G2C, FCAR, AMD1P4, TRIM72, SLC35E3, AP5S1, AP006285.1, AP006285.2, BTBD18, STKLD1, RBM28, TYW5, HEMK1, TOR1AIP2, ZNF431, FAM227A, METTL2B, LINC02210, TAF8,
RP11-286N22.8, GMEB1, HINFP, RP11-229P13.2, FBXL20, RAD51D, EIF3EP2, GFI1B, OPA3, P2RX5-TAX1BP3, SPATA31C1, STMND1, IZUMO1, ORAI2, ADGRD2, AC010287.1, ZNF674, MAPKAPK5, PRR27, MORN3, ZNF7, IRGQ, AP1M1, YWHAQP5, ZBTB8B,
PSPN, ZNF829, YIPF4, PRAM1, DRC8, CABP4, MED28, THAP6, TSPAN10, RP11-333E13.4, LAT2, RPS6KA5, TSLIG3C, TRMT10B, A1BG, MTO1, PMCHL1, TMEM192, ETF1P2, NT5DC3, ZNF483, TMEM67, DUSP28, ATP6V0A2, AL360294.1,
CYB561A3, TSLIG1, AACS, TVP23C, CTD-2245F17.3, ST3GAL2, ANKLE2, AC009967.3, PSMG4, ART3, ZNF789, IDO2, DAPK2, ZNF8, PEX26, PCSK7, SAR1B, ABCB9, RP5-859M6.1, WDR73, SETDB2, SLC60A2, SPATA21, PAAF1, IL40,
PBOV1, CCDC38, RP11-266I3.1, NCBP3, GATD1, RP11-34P1.1, UBE2Q2P2, FAM221A, TAS2R3, RP11-444E17.6, GTF2IP11, RP11-1348G14.1, SLC25A16, TCEANC2, TNFRSF9, RILPL1, RP11-648O15.1, DNAJC5B, C9orf85, POLR2J3, HEATR9, ESCO1, RPS6P20, ASB18, C5AR2,
NBR2, C17orf75, OPRD1, VENTXP4, FUT2BP, RP11-44F14.1, SH2D3A, RSPH10B2, WDR31, AC111200.2, C15orf40, ZDHHC24, HAMP, IZUMO2, HMGB1P39, NPAP1P3, RP11-820K3.3, SLC5A5, TMEM68, GPR12, GEMIN6, GTF2IRD2, FLJ42102, PSMD9, GCNA,
CA6, RSPH3, ARIH1, KCNJ14, AC016712.1, AC105339.1, RPL10AP1, ZNF793, PANO1, FAM177A1, ING5, GPN2, ZNF419, C3orf62, BEND2, CRX, ZNF599, MTND4P30, ARHGAP42P5, ZNF136, KRT8P29, IL12RB1, PLCXD1, RP11-449H3.1, CSF2RA,
EFCAB11, PDILT, AC005176.2, MPIG6B, COX6B2, CTD-2026D20.3, COG8, TRPC5, MTND1P10, XPNPEP3, MYL10, DNAL1, RP11-226E21.4, MILR1, AC110926.4, RPL7AP65, HIF1AN, NUP210L, TM2D1, SSTR2, HMGB1P8, SLC36A3, VTI1A, RP11-77H9.1, CCL16,
COX18, HSCB, PTGES3L, C1orf167, FBXO48, RP5-961K14.2, DFFB, LRRC36, DNAJC24, METTL6, AKR1D1, TMC1, HMGB3P21, MTND2P12, HCAR1, TAS2R4, VPS53, HERC4, UQCRHL, SMG1P7, LY6G5C, PLA2G4C, RP13-130D24.1, ZNF101, AC092933.4,
GATAD1, ZNF620, ARPIN, LETM2, SPIRE2, GOSR1, XXBAC-BCX105G6.12, NKAP, RP11-597G23.1, GP6, FBXO27, CEP43, PNLIPP1, FTLP10, MPLKIP, ARHGAP42P4, FANCD2OS, FRRS1L, SIGLEC10, NSRP1, PROSER3, RP11-483G21.3, AC068044.1, KCNK6, NOTO,
PRXL2C, GNAI3, FLCN, FAM131A, ARL5C, HSH2D, ZNF90P3, SPACA7, DAND5, RP11-9E13.4, TBXA2R, DNAAF6, HSPA8P3, RPL7AP2, TSPAN31, TRUB2, RDH13, VTI1BP4, BRDT, RP11-270M14.1, ZNF397, EMC3-AS1, SLC19A4P, TERB2, ZNF639

Transcription factor: ZNF557 (zinc finger protein 557)
